Uba2 (ubiquitin-like modifier activating enzyme 2)
Mus musculus, TransmiR v3, ChIP-seq

Level 1: binding at a predicted promoter (1):
- mmu-mir-135a-1
